Organism: Homo sapiens
Source: Orphanet rare diseases and associated genes

Associated genes (1):
- MAP3K20 (mitogen-activated protein kinase kinase kinase 20): disease-causing germline mutation(s), PMID:26755636

Disease: Split-foot malformation-mesoaxial polydactyly syndrome
A rare genetic syndrome with limb malformations as a major feature characterized by unilateral or bilateral split-foot malformation, nail abnormalities of the hand, and bilateral sensorineural hearing impairment. Mesoaxial polydactyly of the foot has also been described.
Identifier: ORPHA:488232
Parent terms: is a Syndrome with limb reduction defects; is a Syndrome with limb duplication, polydactyly, syndactyly, and/or hyperphalangy; is a Multiple congenital anomalies/dysmorphic syndrome without intellectual disability; is a Rare syndromic genetic deafness; is a Syndromic nail anomaly; is a Genetic syndrome with limb reduction defects; is a Genetic multiple congenital anomalies/dysmorphic syndrome without intellectual disability
